Curated Gene Ontology annotations of one organism
Evidence codes: EXP inferred from experiment; IDA direct assay; ISS sequence or structural similarity

15-cis-phytoene synthase activity (molecular function, GO:0046905)
- crtB (15-cis-phytoene synthase): enables, IDA PMID:9593819

FAD binding (molecular function, GO:0071949)
- crtI (Phytoene desaturase (lycopene-forming)): enables, IDA PMID:1400305

geranylgeranyl diphosphate synthase activity (molecular function, GO:0004311)
- crtE (Geranylgeranyl diphosphate synthase): enables, ISS

oxidoreductase activity, acting on the CH-CH group of donors (molecular function, GO:0016627)
- crtI: enables, IDA PMID:1400305

plasma membrane (cellular component, GO:0005886)
- crtY (Lycopene beta-cyclase): located in, EXP PMID:20178989

carotene biosynthetic process (biological process, GO:0016120)
- crtI: involved in, IDA PMID:1400305

carotenoid biosynthetic process (biological process, GO:0016117)
- crtB: involved in, IDA PMID:9593819

geranylgeranyl diphosphate biosynthetic process (biological process, GO:0033386)
- crtE: involved in, IDA PMID:2254247

Organism: Pantoea ananatis
